Organism: Homo sapiens
Source: GenCC gene-disease validity submissions

Genes (2):
- SLCO1B1 (solute carrier organic anion transporter family member 1B1): supportive (autosomal recessive, Orphanet) PMID:22232210 PMID:23236639
- SLCO1B3 (solute carrier organic anion transporter family member 1B3): supportive (autosomal recessive, Orphanet) PMID:22232210 PMID:23236639

Disease: Rotor syndrome
Identifier: MONDO:0009379
